Organism: Homo sapiens
Source: Harmonizome dataset GeneRIF Biological Term Annotations
Set type: biological term
Association: gene-biological term associations from literature-supported statements describing functions of genes
Measurement: association by literature curation

Genes (2405):
A2M, AADAC, ABCA1, ABCA3, ABCB1, ABCB4, ABCC1, ABCC2, ABCC3, ABCC4, ABCC5, ABCC8, ABCE1, ABCG1, ABCG2, ABL1, ACACB, ACADM, ACAN, ACAT1, ACAT2, ACE, ACE2, ACKR3, ACSL3,
ACTA2, ACTB, ACTN1, ACTN4, ACTR2, ACTR3, ACVR1, ACVRL1, ADAM10, ADAM12, ADAM17, ADAM33, ADAMTS1, ADAMTS13, ADAMTS4, ADAMTS5, ADAMTS9, ADAP1, ADAR, ADD1, ADGRA2, ADIPOQ, ADM, ADORA1, ADORA2A,
ADORA2B, ADORA3, ADRA1B, ADRA2A, ADRA2B, ADRA2C, ADRB1, ADRB2, ADRB3, AGAP1, AGER, AGO2, AGR2, AGT, AGTR1, AGTR2, AHCY, AHR, AHRR, AHSG, AICDA, AIF1, AIFM1, AK1, AKAP1,
AKAP9, AKR1B1, AKR1C3, AKT1, AKT3, ALB, ALCAM, ALDH1A2, ALDH2, ALDH4A1, ALK, ALOX12, ALOX15, ALOX15B, ALOX5, ALS2, AMBRA1, AMD1, AMH, ANG, ANGPT1, ANGPT2, ANGPTL2, ANGPTL4, ANGPTL8,
ANKRD1, ANKRD37, ANP32A, ANPEP, ANXA1, ANXA2, ANXA7, ANXA8, APAF1, APC, APEX1, APIP, APLN, APOA1, APOA5, APOB, APOBEC1, APOBEC2, APOBEC3A, APOBEC3B, APOBEC3C, APOBEC3F, APOBEC3G, APOBEC4, APOBR,
APOC3, APOE, APOH, APOL1, APOM, APP, APPL1, APTX, AQP3, AQP4, AQP5, AR, ARAF, AREG, ARF1, ARFIP1, ARG1, ARHGAP1, ARHGAP18, ARHGEF10L, ARHGEF4, ARL6, ARL6IP5, ARRB2, ASAH1,
ASF1A, ASF1B, ASIC3, ASS1, ATAD2, ATF1, ATF2, ATF3, ATF4, ATF6, ATG13, ATG5, ATM, ATOH1, ATP1A1, ATP1B1, ATP2A2, ATP2B1, ATP4B, ATP5F1A, ATP5F1B, ATR, ATRIP, ATXN1, ATXN3,
AURKA, AURKAIP1, AURKB, AURKC, AVP, AXIN1, AXL, AZU1, B2M, B4GALT2, BACE1, BACH1, BACH2, BAD, BAG1, BAG3, BAG5, BAIAP2, BAK1, BANP, BAP1, BARD1, BAX, BBC3, BCL10,
BCL2, BCL2A1, BCL2L1, BCL2L11, BCL2L12, BCL2L2, BCL3, BCL6, BCL9, BCS1L, BDKRB1, BDKRB2, BDNF, BECN1, BGN, BHLHE40, BHMT, BID, BIK, BIRC2, BIRC3, BIRC5, BIRC8, BLM, BLMH,
BMF, BMI1, BMP10, BMP2, BMP4, BMP6, BMP7, BMPR1A, BMPR2, BNIP3, BOLA1, BRAF, BRCA1, BRCA2, BRD3, BRIP1, BRMS1, BRSK1, BRSK2, BSG, BST2, BTC, BTG3, BTK, BTRC,
BUB1, C19orf48P, C1QA, C1QB, C1QC, C1S, C3, C4A, C5, C5AR1, C5AR2, C7, CA4, CA8, CA9, CACNA1A, CACNA1C, CADM1, CALCA, CALCRL, CALR, CAMK2A, CAMK2G, CAMKK2, CAMP,
CAND2, CANX, CAPN1, CAPNS1, CAPZA1, CARD10, CARM1, CASP1, CASP10, CASP12, CASP2, CASP3, CASP4, CASP6, CASP7, CASP8, CASP9, CASR, CAST, CAT, CAV1, CAV2, CBL, CBX8, CC2D1A,
CCAR1, CCK, CCKAR, CCKBR, CCL11, CCL15, CCL16, CCL17, CCL18, CCL19, CCL2, CCL20, CCL21, CCL22, CCL23, CCL24, CCL25, CCL26, CCL27, CCL28, CCL3, CCL4, CCL5, CCL8, CCN1,
CCN2, CCN4, CCN5, CCN6, CCNA1, CCNA2, CCNB1, CCND1, CCND2, CCNE1, CCNI, CCNT1, CCR1, CCR10, CCR2, CCR4, CCR5, CCR6, CCR7, CCR9, CD14, CD151, CD163, CD1C, CD1D,
CD200, CD209, CD24, CD244, CD248, CD27, CD274, CD28, CD300LF, CD33, CD34, CD36, CD4, CD40, CD40LG, CD44, CD46, CD55, CD6, CD69, CD70, CD80, CD81, CD82, CD86,
CD9, CD93, CD99, CDA, CDC25A, CDC25C, CDC42, CDC45, CDC7, CDCP1, CDH1, CDH16, CDH2, CDH23, CDH3, CDH5, CDK1, CDK2, CDK4, CDK6, CDK9, CDKN1A, CDKN1B, CDKN2A, CDT1,
CDX2, CEACAM1, CEBPA, CEBPB, CEBPD, CEBPE, CEBPG, CELA3B, CELF2, CERS6, CETP, CFB, CFLAR, CFTR, CGA, CGB3, CHEK1, CHEK2, CHFR, CHGA, CHI3L1, CHMP6, CHN2, CHRM2, CHRM3,
CHRNA7, CHRNE, CHST6, CHUK, CIDEC, CIITA, CKB, CLCN3, CLDN1, CLDN2, CLDN3, CLDN4, CLDN5, CLEC4E, CLEC7A, CLECL1, CLMP, CLU, CMA1, CMTM5, CNMD, CNN1, CNR1, CNR2, CNTF,
COL17A1, COL18A1, COL1A1, COL1A2, COL2A1, COL3A1, COL7A1, COMP, COMT, COPZ1, COPZ2, COQ2, CP, CPSF6, CRABP2, CRADD, CREB1, CREB3, CREBBP, CREBZF, CREG1, CRH, CRKL, CRLF2, CRP,
CRTAC1, CRYAA, CRYAB, CRYGD, CSF1, CSF1R, CSF2, CSF2RA, CSF3, CSF3R, CSK, CSN2, CSNK2A1, CST5, CSTF2, CTBP2, CTF1, CTLA4, CTNNA3, CTNNB1, CTNNBIP1, CTSB, CTSD, CTSS, CTTN,
CUBN, CUL4A, CUX1, CX3CL1, CX3CR1, CXCL1, CXCL10, CXCL11, CXCL12, CXCL14, CXCL2, CXCL3, CXCL5, CXCL8, CXCL9, CXCR1, CXCR2, CXCR3, CXCR4, CXCR5, CYBA, CYBB, CYCS, CYGB, CYLD,
CYP11B2, CYP19A1, CYP1A1, CYP1A2, CYP1B1, CYP21A2, CYP24A1, CYP27A1, CYP2A6, CYP2D6, CYP2E1, CYP2S1, CYP3A4, CYP3A5, CYP4A11, CYP51A1, CYSLTR1, CYSLTR2, CYTH2, DACH1, DAPK1, DAPK2, DAXX, DAZL, DCC,
DCD, DCLK1, DCLRE1C, DCN, DCTN1, DDAH1, DDAH2, DDC, DDIT3, DDIT4, DDR1, DDR2, DDX4, DDX53, DEDD, DEFA1, DEFA3, DEFB1, DEFB103B, DEFB4A, DEPTOR, DESI2, DFFA, DFFB, DGKA,
DGKG, DGKZ, DHCR24, DHFR, DHRS2, DHRS9, DHRSX, DHX58, DIABLO, DIAPH1, DIAPH3, DICER1, DIO3, DIXDC1, DKC1, DKK3, DKK4, DLC1, DLG1, DLK1, DLL1, DLL4, DLX2, DMBT1, DMC1,
DMD, DMPK, DNAAF10, DNAJA1, DNAJB2, DNAJC10, DNM1L, DNMT1, DNMT3A, DNMT3B, DOCK1, DPH3, DPP4, DPP6, DPYSL2, DRAM2, DRD1, DRD2, DRD3, DRD4, DRD5, DROSHA, DSC3, DSCAM, DSG1,
DSG2, DSG3, DUOX2, DUSP1, DUT, DVL1, DVL2, DVL3, DYNC1H1, DYRK1A, E2F1, E2F3, E2F5, E4F1, EBF1, EBF3, ECE1, ECT2, EDN1, EDN3, EDNRA, EDNRB, EED, EEF1A1, EEF1B2,
EEF1D, EFNB2, EGF, EGFR, EGR1, EID1, EIF2A, EIF2AK2, EIF2AK3, EIF2S1, EIF4E, EIF4EBP1, EIF4G1, EIF4G2, EIF5A, ELANE, ELAVL1, ELF4, ELMO1, ELN, ENAH, ENDOG, ENG, ENO1, ENPP2,
ENTPD1, EOMES, EP300, EPAS1, EPB41L3, EPCAM, EPHA2, EPHA4, EPHB2, EPHB4, EPO, EPS8, EPX, ERBB2, ERBB3, ERBB4, ERCC1, ERCC2, EREG, ERGIC2, ERN1, ERO1A, ERP44, ERRFI1, ESD,
ESPL1, ESR1, ESR2, ESRRA, ETS1, ETS2, ETV3, ETV5, ETV6, EWSR1, EZH2, EZR, F10, F11R, F13A1, F2, F2R, F2RL1, F2RL3, F3, F5, F7, FA2H, FAAH, FABP4,
FABP7, FADD, FAF1, FAM3B, FAN1, FAS, FASLG, FASN, FBXO32, FBXW7, FCER2, FCGR2B, FCGR3A, FGA, FGB, FGF1, FGF2, FGF21, FGF3, FGF7, FGFR1, FGFR2, FGFR3, FGFR4, FGG,
FGL2, FHIP2B, FHIT, FIS1, FKBP5, FLT1, FLT3, FLT3LG, FLT4, FMNL2, FMNL3, FMOD, FN1, FNBP1L, FNDC1, FNDC5, FOLH1, FOLR1, FOS, FOSB, FOSL1, FOXA1, FOXA2, FOXA3, FOXF1,
FOXL2, FOXM1, FOXO1, FOXO3, FOXO4, FOXP3, FOXQ1, FPR2, FPR3, FRAT1, FRS2, FST, FSTL1, FTMT, FTO, FUS, FUT1, FUT2, FUT3, FUT4, FXN, FYN, FZD5, FZR1, G3BP1,
G3BP2, G6PD, GAB1, GABBR1, GABRB2, GADD45A, GADD45B, GADD45G, GADD45GIP1, GAP43, GAPDH, GAS1, GAS6, GAS7, GATA2, GATA4, GATA6, GBF1, GBP1, GC, GCA, GCG, GCGR, GCH1, GCLC,
GCNT1, GCSAM, GDF10, GDF15, GDF2, GDF3, GDNF, GFAP, GFER, GH1, GHRL, GIMAP1, GIMAP4, GIP, GJA1, GJA4, GJA5, GJB2, GJD3, GJD4, GKN1, GLB1, GLI1, GLI2, GLO1,
GLP1R, GLRX, GMNN, GNA11, GNA12, GNAI1, GNAI2, GNAL, GNAQ, GNAS, GNB3, GNL3, GNRH1, GOLGA3, GORAB, GP1BA, GP1BB, GP6, GPER1, GPI, GPR174, GPR37, GPX1, GPX2, GPX3,
GRB14, GRB2, GREB1, GRK2, GRM4, GRM5, GSK3A, GSK3B, GSN, GSPT1, GSTA1, GSTM1, GSTO1, GSTP1, GSTT1, GSTZ1, GTF2B, GTF2F1, GTF2I, GTPBP10, GTSE1, GZMB, H19, H2AC20, H2AX,
H3-4, HAMP, HAS1, HAS2, HAS3, HAVCR2, HAX1, HBEGF, HBS1L, HCK, HDAC1, HDAC2, HDAC4, HDAC6, HDLC3, HES1, HEY1, HEY2, HFE, HGF, HIC1, HIF1A, HK2, HLA-B, HLA-C,
HLA-DQA1, HLA-DRB1, HLA-G, HLTF, HLX, HMGA1, HMGA2, HMGB1, HMMR, HMOX1, HMOX2, HNF1A, HNF1B, HNF4A, HNRNPD, HNRNPK, HOPX, HOTAIR, HOXA10, HOXA9, HOXB4, HOXB9, HOXC4, HOXD10, HP,
HPGD, HPSE, HRAS, HRH1, HRH2, HRH4, HRK, HSD11B2, HSD17B7, HSD3B2, HSF1, HSP90AA1, HSP90AA2P, HSP90B1, HSPA14, HSPA1A, HSPA4, HSPA5, HSPA7, HSPA8, HSPB1, HSPD1, HTR2A, HTR2C, HTR4,
HTRA1, HTRA2, HTT, HUWE1, HYAL1, HYOU1, HYPK, IAPP, ICAM1, ICAM3, ICOSLG, ID1, ID2, IDE, IDH1, IDH2, IDO1, IER3, IFI16, IFI27, IFI6, IFIH1, IFIT1, IFIT2, IFN1@,
IFNA1, IFNA2, IFNB1, IFNG, IFNL1, IFNL2, IFNL3, IFNLR1, IFT57, IGF1, IGF1R, IGF2, IGF2BP2, IGF2R, IGFBP1, IGFBP2, IGFBP3, IGFBP5, IGFBP7, IGFL1, IGFLR1, IHH, IKBKB, IKBKE, IKBKG,
IKZF1, IKZF2, IL10, IL10RA, IL10RB, IL11, IL12A, IL12B, IL13, IL13RA2, IL15, IL15RA, IL17A, IL17RD, IL18, IL18R1, IL1A, IL1B, IL1R1, IL1RN, IL2, IL21, IL21R, IL22, IL23A,
IL24, IL27, IL2RA, IL3, IL31, IL32, IL33, IL33R, IL34, IL36B, IL36G, IL36RN, IL4, IL4R, IL5, IL6, IL6R, IL6ST, IL7, IL7R, IL9, ILF3, ILK, IMMT, ING2,
ING4, INHA, INHBA, INHBB, INS, INSIG1, INSIG2, INSR, IPCEF1, IRAK1, IRAK4, IRF1, IRF2, IRF3, IRGM, IRS1, IRS2, ISG15, ITCH, ITGA1, ITGA2, ITGA2B, ITGA3, ITGA4, ITGA5,
ITGA6, ITGA9, ITGAL, ITGAM, ITGAV, ITGAX, ITGB1, ITGB1BP1, ITGB2, ITGB3, ITGB4, ITGB5, ITGB6, ITGB8, ITK, ITPA, ITPKA, ITPKC, JAG1, JAG2, JAK1, JAK2, JAK3, JAM3, JCHAIN,
JPH2, JTB, JUN, JUNB, JUND, JUP, KANK1, KAT2B, KCNA3, KCNE1, KCNE3, KCNH1, KCNH2, KCNH7, KCNK2, KCNMA1, KCNMB1, KCNN4, KCNQ1, KCNQ1OT1, KCNQ2, KCNQ3, KDM5A, KDM6B, KDR,
KHDRBS1, KIF20A, KIF23, KIF5B, KIR2DL1, KIR2DL4, KIR2DS1, KIR2DS2, KIR3DS1, KISS1R, KIT, KITLG, KL, KLB, KLF10, KLF2, KLF4, KLF5, KLF8, KLHL14, KLK14, KLK3, KLK4, KLK5, KLRB1,
KLRC1, KLRK1, KMT2A, KNG1, KPNA6, KRAS, KRT16, KRT17, KRT18, KRT20, KRT7, KRT8, KTN1, L1CAM, LAG3, LALBA, LAMA5, LAMB1, LAMB2, LAMC1, LAMC2, LAMTOR5, LASP1, LATS1, LAYN,
LBR, LCAT, LCK, LCN2, LCP1, LCP2, LDHA, LDLR, LEF1, LEFTY1, LEFTY2, LEMD3, LEP, LEPQTL1, LEPR, LGALS1, LGALS3, LGALS8, LGALS9, LIF, LIG4, LIMK1, LIN28A, LIPE, LMAN1,
LMNA, LMNB1, LNPK, LONP1, LOX, LOXL1, LOXL2, LOXL3, LOXL4, LPAR1, LPAR2, LPAR3, LPAR5, LPP, LRAT, LRP2, LRP6, LRRC15, LRRK2, LTB4R, LTB4R2, LTC4S, LTF, LUM, LY96,
LYN, LYZ, MACROH2A1, MAD1L1, MAD2L1, MAF, MAGEA2, MALT1, MAOA, MAOB, MAP1LC3A, MAP2K1, MAP2K3, MAP2K4, MAP2K5, MAP2K6, MAP3K1, MAP3K14, MAP3K5, MAP3K7, MAPK1, MAPK11, MAPK12, MAPK13, MAPK14,
MAPK3, MAPK7, MAPK8, MAPK9, MAPT, MARCHF1, MARCHF8, MARCKS, MARK2, MAS1, MAVS, MAX, MB, MBD2, MBL2, MBNL1, MBNL2, MCL1, MCM3AP, MCM9, MCRS1, MCTS1, MDK, MDM2, MDM4,
ME2, MECOM, MECP2, MED1, MEF2A, MEF2C, MEFV, MEN1, MEOX2, MEP1A, MEP1B, MEST, MET, MFF, MFGE8, MFN2, MGARP, MGAT3, MGAT5, MGMT, MICA, MICB, MIF, MIR1-1, MIR106B,
MIR10B, MIR122, MIR1246, MIR125B1, MIR126, MIR128-1, MIR1290, MIR133B, MIR137, MIR140, MIR141, MIR143, MIR144, MIR145, MIR146A, MIR146B, MIR155, MIR15A, MIR15B, MIR16-1, MIR17, MIR181A1, MIR181B1, MIR183, MIR193B,
MIR195, MIR200A, MIR200B, MIR200C, MIR21, MIR210, MIR214, MIR216A, MIR221, MIR222, MIR223, MIR23A, MIR24-2, MIR27A, MIR27B, MIR302A, MIR30B, MIR30C1, MIR30C2, MIR330, MIR335, MIR34A, MIR34B, MIR34C, MIR370,
MIR373, MIR374A, MIR375, MIR376A1, MIR377, MIR382, MIR451A, MIR454, MIR494, MIR501, MIR568, MIR589, MIR663A, MIR7-1, MIR7-2, MIR7-3, MIR98, MIRLET7A1, MIRLET7A2, MIRLET7A3, MIRLET7C, MITF, MKNK1, MLH1, MLLT3,
MLPH, MLXIPL, MME, MMP1, MMP10, MMP11, MMP12, MMP13, MMP14, MMP17, MMP19, MMP2, MMP28, MMP3, MMP7, MMP9, MOK, MON1B, MORC3, MPIG6B, MPO, MRC1, MRE11, MSH2, MSH3,
MSH6, MSN, MSR1, MST1R, MT-ATP6, MT-CO2, MT-ND1, MT-TL1, MT1F, MTA1, MTG2, MTHFR, MTM1, MTNR1A, MTNR1B, MTOR, MTSS1, MUC1, MUC2, MUC4, MUC5AC, MUC5B, MVK, MVP, MX1,
MYADM, MYB, MYC, MYCN, MYD88, MYH9, MYLIP, MYO5B, MYOC, MYOCD, MYOD1, MYOG, MYOT, NAA60, NAIP, NAMPT, NANOG, NAT2, NBN, NCAM1, NCF1, NCF2, NCOA1, NCOA3, NCR3,
NDRG2, NDUFA13, NDUFS3, NECTIN1, NEDD4L, NEDD9, NEK1, NELL1, NES, NEU1, NEUROG1, NEWENTRY, NFAT5, NFATC1, NFATC4, NFE2L1, NFE2L2, NFIC, NFKB1, NFKB2, NFKBIA, NFKBIE, NFKBIZ, NFYA, NGB,
NGF, NGFR, NHEJ1, NLK, NLRC4, NLRP2, NLRP3, NME1, NME2, NNAT, NOAZFP, NOD1, NOD2, NODAL, NOL3, NOP53, NOS1, NOS2, NOS3, NOTCH1, NOTCH3, NOX1, NOX4, NOXA1, NPHS1,
NPHS2, NPM1, NPPA, NPPB, NPPC, NPSR1, NPY, NPY1R, NPY2R, NPY5R, NQO1, NR0B2, NR1D1, NR1H4, NR1I2, NR1I3, NR2E3, NR3C1, NR3C2, NR4A1, NR4A2, NR4A3, NRAS, NRG1, NRG4,
NRP1, NRP2, NTN1, NTN4, NTRK1, NTRK2, NTRK3, NUAK1, NUCLEOLIN, NUDC, NUDT1, NUDT15, NUDT5, NUP98, NUPR1, OAS1, OASL, OCIAD2, OCLN, OCRL, ODC1, OGG1, OLR1, ONECUT1, OPA1,
OPRK1, OPTN, ORAI1, ORMDL3, OSBP2, OSCAR, OSM, OXA1L, OXR1, OXTR, P2RX1, P2RX4, P2RX7, P2RY1, P2RY11, P2RY12, P2RY2, PABPN1, PACRG, PACSIN3, PADI4, PAEP, PAFAH1B1, PAK1, PAK4,
PALLD, PANX1, PARK7, PARP1, PAWR, PAX3, PAX4, PAX5, PAX6, PBK, PCNA, PCOLCE, PCSK9, PCYT1A, PDCD1, PDCD4, PDCD5, PDCD6IP, PDE4D, PDE5A, PDGFA, PDGFB, PDGFRA, PDGFRB, PDHA1,
PDIA2, PDIA3, PDK2, PDLIM5, PDLIM7, PDP1, PDPK1, PDX1, PEA15, PELO, PEPD, PER2, PERP, PF4, PFN1, PGF, PGP, PGR, PHB1, PHLDA1, PHLPP1, PHPT1, PIBF1, PIDD1, PIK3C2B,
PIK3C3, PIK3CA, PIK3CB, PIK3CD, PIK3CG, PIK3R1, PIKFYVE, PIM1, PIM2, PIM3, PIN1, PINK1, PINX1, PIP4K2B, PKD1, PKD2, PKHD1, PKM, PLA2G2A, PLA2G3, PLA2G4A, PLA2G5, PLA2G7, PLAAT3, PLAC1,
PLAT, PLAU, PLAUR, PLCB1, PLCB2, PLCG1, PLD1, PLD2, PLEC, PLEKHA3, PLG, PLIN1, PLIN2, PLIN3, PLK1, PLOD2, PLSCR1, PLTP, PLXNB1, PMAIP1, PML, PNLIP, PNPLA3, PNPLA6, PODXL,
POGLUT1, POLB, POLD1, POLD2, POLG, POLM, POLQ, POLR2A, POMC, PON1, PON3, POSTN, POT1, POU1F1, POU2F1, POU2F3, POU5F1, PPARA, PPARD, PPARG, PPARGC1A, PPBP, PPIA, PPIB, PPIL1,
PPM1B, PPM1D, PPM1G, PPP1R13L, PPP1R1C, PPP1R2, PPP2CA, PPP2R2B, PPP3CA, PPP3R1, PRDM1, PRDX1, PRDX2, PRDX3, PRDX4, PRDX5, PREB, PRELID1, PREX1, PRG2, PRG4, PRKAA1, PRKAA2, PRKAB1, PRKCA,
PRKCB, PRKCD, PRKCE, PRKCH, PRKCI, PRKCQ, PRKCZ, PRKD1, PRKDC, PRKG1, PRKG2, PRKN, PRL, PRND, PRNP, PROC, PRODH, PROM1, PRPF3, PRPF8, PSEN1, PSEN2, PSIP1, PSMB10, PSMB8,
PSMB9, PSMC3, PSMD1, PSMD10, PSMD9, PTAFR, PTBP1, PTEN, PTGDR, PTGDR2, PTGER3, PTGER4, PTGES, PTGIS, PTGS1, PTGS2, PTH, PTH1R, PTHLH, PTK2, PTK2B, PTK6, PTK7, PTN, PTP4A3,
PTPN1, PTPN11, PTPN13, PTPN6, PTPRC, PTPRK, PTPRS, PTTG1, PTX3, PXN, PYCARD, QSOX1, RAB11A, RAB25, RAB27A, RAB8A, RAC1, RACGAP1, RAD18, RAD50, RAD51, RAF1, RALA, RAMP1, RAMP2,
RAN, RAP1A, RAPGEF3, RARA, RARB, RARRES2, RASD1, RASEF, RASGRP1, RASSF1, RASSF5, RB1, RBBP8, RBL1, RBL2, RBM38, RBM6, RBP2, RBP4, RCAN1, RDH10, RDM1, RDX, REG3A, REG4,
RELA, RELB, RELN, RESP18, RET, RETN, RETNLB, REV1, REV3L, RGS12, RGS16, RGS2, RHAG, RHCG, RHOA, RHOB, RHOC, RICTOR, RIGI, RIOX2, RIPK1, RIPK2, RIPK4, RIT1, RMDN3,
RNASET2, RNF111, RNF114, RNF144B, RNF167, RNF19A, RNF213, RNF7, ROBO4, ROCK1, ROCK2, ROMO1, ROR2, RORA, RPA2, RPAP3, RPL26, RPL29, RPRM, RPS19, RPS3, RPS3A, RPS6, RPS6KA1, RPS6KA2,
RPS6KA3, RPS6KB1, RPS6KB2, RPTOR, RRAS, RRM1, RRM2, RRM2B, RSAD2, RTN2, RTN3, RTN4, RUMY1, RUNX1, RUNX2, RUNX3, RXRB, RYBP, S100A10, S100A12, S100A2, S100A4, S100A6, S100A8, S100A9,
S100B, S1PR1, S1PR2, S1PR3, SAA1, SAA@, SAMHD1, SAT1, SCARB1, SCD, SCG2, SCN1A, SCN5A, SDC1, SDC2, SDC4, SELE, SELENOS, SELL, SELP, SELPLG, SEMA3C, SEMA4D, SEMG1, SENP3,
SEPTIN4, SERPINA1, SERPINB2, SERPINB4, SERPINB5, SERPINB9, SERPINE1, SERPINE2, SERPINH1, SERTAD1, SESN1, SETDB1, SETMAR, SF1, SFN, SFRP5, SFTPA1, SFTPB, SGK1, SGO1, SH2B1, SH2D2A, SHC1, SHCBP1, SHH,
SHPRH, SIAH1, SIGLEC1, SIGLEC9, SIN3B, SIRPA, SIRT1, SIRT3, SIRT4, SIRT6, SIVA1, SKAP2, SKI, SKP2, SLAMF1, SLC15A1, SLC1A5, SLC22A6, SLC23A1, SLC25A1, SLC25A5, SLC26A4, SLC26A5, SLC2A1, SLC2A2,
SLC2A4, SLC36A1, SLC39A14, SLC3A2, SLC46A1, SLC4A1, SLC4A2, SLC51A, SLC51B, SLC5A1, SLC5A5, SLC6A3, SLC6A4, SLC7A5, SLC8A1, SLC9A1, SLC9A3, SLCO1A2, SLCO1B1, SLCO1B3, SLIT2, SLPI, SLX4, SMAD1, SMAD2,
SMAD3, SMAD4, SMAD5, SMAD7, SMARCA2, SMARCA4, SMARCD3, SMC3, SMG1, SMG8, SMN1, SMN2, SMPD1, SMPD2, SMPD3, SMURF2, SMYD3, SNAI1, SNAI2, SNCA, SND1, SNW1, SOCS1, SOCS2, SOCS3,
SOD1, SOD2, SOD3, SORL1, SOX17, SOX2, SOX21, SOX4, SOX9, SP1, SP140, SP3, SP4, SP7, SPA17, SPAG9, SPARC, SPAST, SPATA12, SPATA18, SPDEF, SPHK1, SPI1, SPIC, SPP1,
SPRED1, SPRED2, SPRR2A, SPRY1, SPRY2, SQSTM1, SRA1, SRC, SRCAP, SREBF1, SREBF2, SRI, SRPK1, SRSF1, SRSF11, SRY, SSB, ST3GAL1, ST8SIA1, STAT1, STAT2, STAT3, STAT5A, STAT5B, STAT6,
STC1, STEAP4, STIL, STIM1, STING1, STK11, STK26, STK4, STMN1, STUB1, STX6, STX7, SUFU, SULT1E1, SULT2B1, SUMO1, SUMO3, SUMO4, SUPT20H, SURF4, SUV39H1, SUZ12, SYK, SYNPO, SYNPR,
SYVN1, TAB2, TAC1, TACR1, TACR2, TAF15, TAF4B, TAGLN, TAL1, TAMALIN, TAP1, TAP2, TAPBP, TASP1, TBK1, TBL1X, TBL1XR1, TBX20, TBX21, TBXA2R, TBXAS1, TCAP, TCF3, TCF7L2, TCL1A,
TCN2, TDP1, TEK, TERF1, TERF2, TERF2IP, TERT, TET1, TF, TFAP2A, TFAP2C, TFCP2, TFEB, TFF1, TFF3, TFPI, TFPI2, TFPT, TGFA, TGFB1, TGFB2, TGFB3, TGFBI, TGFBR1, TGFBR2,
TGFBR3, TGIF1, TGM2, TGS1, TH, THAP11, THAP5, THBD, THBS1, THBS2, THG1L, THRB, TIAM2, TICAM1, TIMP1, TIPARP, TJP1, TK2, TKTL1, TLE1, TLE4, TLK1, TLN1, TLR2, TLR3,
TLR4, TLR5, TLR6, TLR7, TLR8, TLR9, TMA7, TMBIM4, TMPRSS4, TMSB4X, TMTC2, TNC, TNF, TNFAIP3, TNFAIP6, TNFRSF10A, TNFRSF10B, TNFRSF10C, TNFRSF10D, TNFRSF11A, TNFRSF11B, TNFRSF12A, TNFRSF14, TNFRSF1A, TNFRSF1B,
TNFRSF4, TNFRSF6B, TNFRSF8, TNFRSF9, TNFSF10, TNFSF11, TNFSF13B, TNFSF14, TNFSF18, TNFSF4, TNFSF8, TNFSF9, TNKS, TNKS2, TNNC1, TNNI3, TNNT2, TNPO1, TNS4, TOMM70, TOP1, TOP2A, TOP2B, TOPORS, TP53,
TP53AIP1, TP53I11, TP53INP1, TP63, TP73, TPH2, TPP1, TPT1, TRA, TRADD, TRAF1, TRAF2, TRAF5, TRAF6, TRAP1, TREM1, TREM2, TRIB3, TRIM13, TRIM28, TRIM8, TRIP6, TRO, TRPA1, TRPC1,
TRPM2, TRPM7, TRPM8, TRPV1, TRPV2, TRPV4, TSC2, TSC22D1, TSC22D3, TSLP, TSPYL2, TTN, TTPA, TUBA1B, TUBB, TUBB3, TWIST1, TXN, TXNDC5, TXNIP, TXNRD1, TYMP, TYMS, U2AF1, U2AF2,
UBA7, UBC, UBE2D3, UBE2S, UBE3A, UBXN1, UCHL5, UCN2, UCP2, UCP3, UGT1A1, UGT1A3, UGT1A6, UHRF1, ULBP2, ULK1, ULK2, UMOD, UNC5A, UNG, UPF3B, USP17L2, USP18, USP37, UTF1,
VAMP3, VAPB, VASH1, VASP, VCAM1, VCP, VDAC1, VDR, VEGFA, VEGFC, VEGFD, VGF, VHL, VIP, VKORC1, VNN1, VNN3P, VRK1, VSTM1, VSX2, VTN, VWF, WASF2, WASF3, WASL,
WIPI2, WNT1, WNT10B, WNT11, WNT16, WNT2, WNT2B, WNT3A, WNT4, WNT5A, WRN, WT1, WWC1, WWOX, WWP1, XBP1, XCL1, XIAP, XPA, XPO1, XPO5, XPOT, XRCC1, XRCC3, XRCC4,
XRCC5, XRCC6, YAP1, YBX1, YBX3, YIPF5, YPEL3, YWHAG, YWHAQ, YWHAZ, YY1, YY1AP1, ZAP70, ZBTB14, ZBTB16, ZBTB33, ZBTB49, ZBTB7A, ZEB1, ZEB2, ZFAND2A, ZFP36, ZG16B, ZHX2, ZMAT3,
ZNF23, ZNF256, ZNF521, ZNHIT1, ZSCAN10

Set: induced
